# 15656903-Table1

Organism: Homo sapiens
Source: Harmonizome dataset GeneSigDB Published Gene Signatures
Set type: PubMedID
Association: gene-PubMedID associations by PubMedID of publication reporting gene signature
Measurement: association by data aggregation

Genes (23):
- ATP4A (ATPase H+/K+ transporting subunit alpha)
- BCL2L1 (BCL2 like 1)
- CD63 (CD63 molecule)
- CELSR3 (cadherin EGF LAG seven-pass G-type receptor 3)
- CYP2A6 (cytochrome P450 family 2 subfamily A member 6)
- DNM1L (dynamin 1L)
- FKBP1A (FKBP prolyl isomerase 1A)
- GGT1 (gamma-glutamyltransferase 1)
- GNAS (GNAS complex locus)
- GNG13 (G protein subunit gamma 13)
- GTF2I (general transcription factor IIi)
- ID3 (inhibitor of DNA binding 3)
- IGFBP2 (insulin like growth factor binding protein 2)
- MCM3 (minichromosome maintenance complex component 3)
- NDUFB7 (NADH:ubiquinone oxidoreductase subunit B7)
- POR (cytochrome p450 oxidoreductase)
- PSMB3 (proteasome 20S subunit beta 3)
- SERPINB2 (serpin family B member 2)
- SUPT6H (SPT6 homolog, histone chaperone and transcription elongation factor)
- THRSP (thyroid hormone responsive)
- UQCR11 (ubiquinol-cytochrome c reductase, complex III subunit XI)
- VHL (von Hippel-Lindau tumor suppressor)
- XRCC5 (X-ray repair cross complementing 5)

Study: PMID:15656903
Link: http://genesigdb.org/genesigdb/signaturedetail.jsp?signatureId=15656903-Table1
